GO term: iodide transmembrane transport
Species: Rattus norvegicus
Database: Gene Ontology annotations
Description: The process in which iodide is transported across a membrane.
Identifier: GO:1904200
Parent terms: is a iodide transport; is a monoatomic anion transmembrane transport
Aspect: biological process
Evidence codes: IBA biological aspect of ancestor; IEA electronic annotation; IMP mutant phenotype; ISO sequence orthology; ISS sequence or structural similarity

Genes annotated directly (2):
- Slc5a5 (solute carrier family 5 member 5): involved in, IMP (has target start location external side of plasma membrane; has target end location cytoplasmic side of plasma membrane; occurs in plasma membrane) PMID:18339708; IBA; ISO
- Slc5a6 (solute carrier family 5 member 6): involved in, ISS; IEA; ISO
